Organism: Homo sapiens
Source: HumanCyc, ConsensusPathDB

Genes (1):
- SDSL (serine dehydratase like)

Pathway: L-serine degradation
